Organism: Homo sapiens
Source: miEAA, miRWalk GO mature

microRNAs (29):
hsa-miR-192-5p, hsa-miR-520h, hsa-miR-17-5p, hsa-miR-200a-3p, hsa-miR-124-3p, hsa-miR-101-3p, hsa-miR-199a-5p, hsa-miR-215-5p, hsa-miR-26b-5p, hsa-miR-20a-5p, hsa-miR-1-3p, hsa-miR-103a-3p, hsa-miR-375-3p, hsa-miR-29b-3p, hsa-miR-125b-5p, hsa-miR-145-5p, hsa-miR-346, hsa-miR-128-3p, hsa-miR-630, hsa-miR-29a-3p, hsa-let-7b-5p, hsa-miR-335-5p, hsa-miR-15a-5p, hsa-miR-9-5p, hsa-miR-106a-5p,
hsa-miR-181a-5p, hsa-miR-16-5p, hsa-miR-132-3p, hsa-miR-193b-3p

microRNA set: GO0030903 notochord development
